# adenylate cyclase-activating G protein-coupled bile acid receptor signaling pathway

Organism: Sus scrofa
Source: Gene Ontology annotations
Aspect: biological process
Evidence codes: IBA biological aspect of ancestor; IEA electronic annotation

An adenylate cyclase-activating G protein-coupled receptor signaling pathway initiated by a ligand binding to a bile acid receptor on the surface of the target cell, and ending with the regulation of a downstream cellular process.

Genes annotated directly (1):
- GPBAR1 (G protein-coupled bile acid receptor 1): involved in, IBA; IEA

Identifier: GO:0038184
Parent terms: is a cell surface receptor signaling pathway; is a adenylate cyclase-activating G protein-coupled receptor signaling pathway; is a bile acid signaling pathway
